microRNA set: protein deglutathionylation (GO:0080058)
Species: Homo sapiens
Database: miEAA, GO Annotations indirect mature

microRNAs (24):
hsa-miR-608, hsa-miR-4761-5p, hsa-miR-4769-5p, hsa-miR-363-5p, hsa-miR-6819-5p, hsa-miR-6728-5p, hsa-miR-6745, hsa-miR-5187-5p, hsa-miR-6890-5p, hsa-miR-4654, hsa-miR-4664-5p, hsa-miR-103a-3p, hsa-miR-342-5p, hsa-miR-6812-5p, hsa-miR-26b-5p, hsa-miR-6747-5p, hsa-miR-6737-5p, hsa-miR-4653-3p, hsa-miR-16-5p, hsa-miR-6880-5p, hsa-miR-30a-5p, hsa-miR-128-3p, hsa-miR-4651, hsa-miR-219a-1-3p
